# ampd1

Organism: Homo sapiens
Source: Harmonizome dataset GeneRIF Biological Term Annotations
Set type: biological term
Association: gene-biological term associations from literature-supported statements describing functions of genes
Measurement: association by literature curation

adenosine monophosphate deaminase 1. Adenosine monophosphate deaminase 1 catalyzes the deamination of AMP to IMP in skeletal muscle and plays an important role in the purine nucleotide cycle. Two other genes have been identified, AMPD2 and AMPD3, for the liver- and erythocyte-specific isoforms, respectively. Deficiency of the muscle-specific enzyme is apparently a common cause of exercise-induced myopathy and probably the most common cause of metabolic myopathy in the human. Alternatively spliced transcript variants encoding different isoforms have been identified in this gene.[provided by RefSeq, Feb 2010] (NCBI Entrez Gene Database, 270)

Genes (2):
MSTN, AMPD1
